Organism: Gallus gallus
Source: Gene Ontology annotations
Aspect: biological process
Evidence codes: IBA biological aspect of ancestor; IEA electronic annotation

Genes annotated directly (5):
- CARD11 (caspase recruitment domain family member 11): involved in, IEA
- LARP1 (La ribonucleoprotein domain family member 1): involved in, IEA
- MLST8 (MTOR associated protein, LST8 homolog): involved in, IEA
- MTOR (mechanistic target of rapamycin): involved in, IBA; IEA
- RPTOR (regulatory associated protein of MTOR complex 1): involved in, IBA; IEA

Genes annotated directly: involved in, IBA (7):
RPS6KA1 RPS6KA3 RPS6KA6 RPS6KB1 RPS6KA2 RPS6KA5 RPS6KB2

GO term: TORC1 signaling
A series of intracellular molecular signals mediated by TORC1; TOR (target of rapamycin) in complex with at least Raptor (regulatory-associated protein of TOR), or orthologs of, and other signaling components.
Identifier: GO:0038202
Synonyms: TORC1 signal transduction
Parent terms: is a TOR signaling
